Organism: Homo sapiens
Source: SynGO

Annotated genes (3):
- DGKI (diacylglycerol kinase iota): PMID 21119615 (intacttissue, em, antibody)
- PHB1 (prohibitin 1): PMID 23622064 (intacttissue, msms, generic, antibody)
- RIMS1 (regulating synaptic membrane exocytosis 1): PMID 29606581 (cultneuron, hires, patchclamp, knockout)

Synaptic term: extrinsic component of presynaptic active zone membrane
GO term: GO:0098891
